Factor: INTS13 (integrator complex subunit 13) (part 3 of 5)
Species: Homo sapiens
Database: GTRD 20.06
Method: at least one ChIP-seq meta-cluster of the factor in the promoter, -1000 to +100 bp from the transcription start site

Bound genes, continued:
ENSG00000279306, ENSG00000279320, ENSG00000279322, ENSG00000279334, ENSG00000279362, ENSG00000279366, ENSG00000279369, ENSG00000279396, ENSG00000279407, ENSG00000279430, ENSG00000279431, ENSG00000279446, ENSG00000279450, ENSG00000279472, ENSG00000279491, ENSG00000279567, ENSG00000279584, ENSG00000279601, ENSG00000279602, ENSG00000279605, ENSG00000279613, ENSG00000279631, ENSG00000279641, ENSG00000279673, ENSG00000279691,
ENSG00000279692, ENSG00000279699, ENSG00000279708, ENSG00000279742, ENSG00000279753, ENSG00000279799, ENSG00000279840, ENSG00000279865, ENSG00000279879, ENSG00000279886, ENSG00000279901, ENSG00000279908, ENSG00000279959, ENSG00000279964, ENSG00000279983, ENSG00000279988, ENSG00000279993, ENSG00000280035, ENSG00000280046, ENSG00000280073, ENSG00000280117, ENSG00000280129, ENSG00000280138, ENSG00000280158, ENSG00000280161,
ENSG00000280167, ENSG00000280186, ENSG00000280194, ENSG00000280205, ENSG00000280211, ENSG00000280217, ENSG00000280233, ENSG00000280247, ENSG00000280277, ENSG00000280303, ENSG00000280304, ENSG00000280331, ENSG00000280363, ENSG00000280365, ENSG00000280367, ENSG00000280376, ENSG00000280417, ENSG00000280422, ENSG00000280426, ENSG00000280440, ENSG00000280530, ENSG00000280571, ENSG00000280607, ENSG00000280671, ENSG00000280734,
ENSG00000280778, ENSG00000280852, ENSG00000280890, ENSG00000280987, ENSG00000281010, ENSG00000281311, ENSG00000281348, ENSG00000281501, ENSG00000281741, ENSG00000282206, ENSG00000282278, ENSG00000282501, ENSG00000282527, ENSG00000282682, ENSG00000282827, ENSG00000282836, ENSG00000282840, ENSG00000282988, ENSG00000282995, ENSG00000283023, ENSG00000283064, ENSG00000283138, ENSG00000283143, ENSG00000283162, ENSG00000283189,
ENSG00000283208, ENSG00000283224, ENSG00000283228, ENSG00000283233, ENSG00000283234, ENSG00000283253, ENSG00000283299, ENSG00000283321, ENSG00000283332, ENSG00000283352, ENSG00000283411, ENSG00000283440, ENSG00000283515, ENSG00000283528, ENSG00000283549, ENSG00000283563, ENSG00000283580, ENSG00000283590, ENSG00000283627, ENSG00000283635, ENTPD1, ENTPD1-AS1, ENTPD3-AS1, ENTPD4, ENTPD6,
ENTPD7, ENTPD8, ENTR1, ENTREP3, EOGT, EOLA1, EOLA1-DT, EOMES, EP300, EP300-AS1, EP400, EP400P1, EPAS1, EPB41, EPB41L3, EPB41L4A, EPB41L4B, EPB41L5, EPC1, EPC1-AS1, EPC2, EPCAM, EPCIP-AS1, EPDR1, EPG5,
EPHA1, EPHA1-AS1, EPHA2, EPHA6, EPHB6, EPHX1, EPM2A, EPM2A-DT, EPM2AIP1, EPN1, EPN2-AS1, EPOR, EPRS1, EPS15, EPS15L1, EPS8, EPS8L1, EPS8L2, ERAL1, ERAP1, ERBB2, ERBB3, ERBIN, ERC1, ERCC1,
ERCC2, ERCC3, ERCC4, ERCC5, ERCC6, ERCC6L, ERCC6L2, ERCC6L2-AS1, ERCC8, ERF, ERG, ERG28, ERGIC1, ERGIC2, ERGIC3, ERH, ERI1, ERI2, ERI3, ERICH1, ERICH3, ERICH6, ERICH6-AS1, ERLEC1, ERLIN1,
ERLIN2, ERLN, ERMAP, ERMARD, ERMP1, ERN1, ERO1A, ERO1B, ERP29, ERP44, ERV3-1, ERVFRD-1, ERVK3-1, ESAM, ESAM-AS1, ESCO1, ESCO2, ESD, ESF1, ESPL1, ESR2, ESRP2, ESRRA, ESS2, ESYT1,
ESYT2, ETAA1, ETF1, ETFA, ETFB, ETFBKMT, ETFDH, ETFRF1, ETHE1, ETNK1, ETNK1-DT, ETS1, ETS2, ETV1, ETV2, ETV3, ETV4, ETV5, ETV6, EVA1B, EVI2A, EVI5, EVL, EVPL, EVPLL,
EWSR1, EXD2, EXD3, EXO1, EXOC1, EXOC2, EXOC3, EXOC4, EXOC5, EXOC6, EXOC7, EXOC8, EXOG, EXOSC1, EXOSC10, EXOSC2, EXOSC3, EXOSC4, EXOSC5, EXOSC6, EXOSC7, EXOSC8, EXOSC9, EXPH5, EXT2,
EXTL2, EXTL3, EXTL3-AS1, EYA3, EZH1, EZH2, EZR, EZR-AS1, F11R, F12, F2RL3, F3, F5, F8, FAABTP, FAAP100, FAAP20, FAAP24, FABP3, FABP5, FABP5P3, FABP5P5, FADD, FADS1, FADS2,
FAF1, FAF2, FAH, FAHD1, FAHD2A, FAIM, FALEC, FAM107B, FAM110A, FAM110C, FAM111A, FAM111A-DT, FAM114A2, FAM117A, FAM117B, FAM120A, FAM120AOS, FAM120B, FAM120C, FAM124B, FAM131B-AS2, FAM133B, FAM133GP, FAM135A, FAM135A-AS1,
FAM13A, FAM13B, FAM149B1, FAM151B, FAM151B-DT, FAM157A, FAM157D, FAM161A, FAM161B, FAM162A, FAM168A, FAM168B, FAM169BP, FAM171A2, FAM171B, FAM174A, FAM174A-DT, FAM174B, FAM174C, FAM185A, FAM187A, FAM193A, FAM193B, FAM199X, FAM204A,
FAM20B, FAM216A, FAM217B, FAM219A, FAM219B, FAM21EP, FAM220A, FAM222A, FAM222A-AS1, FAM222B, FAM225A, FAM227A, FAM227B, FAM228B, FAM229B, FAM234A, FAM234B, FAM241A, FAM27C, FAM32A, FAM3A, FAM3C, FAM43A, FAM47E, FAM50A,
FAM53B, FAM66B, FAM66C, FAM76A, FAM76B, FAM78A, FAM78B, FAM81A, FAM86B1, FAM86B3P, FAM86C1P, FAM86C2P, FAM86DP, FAM86EP, FAM86FP, FAM86GP, FAM86HP, FAM86JP, FAM88B, FAM89A, FAM89B, FAM8A1, FAM90A1, FAM91A1, FANCA,
FANCB, FANCD2, FANCE, FANCG, FANCI, FANCL, FANCM, FANK1, FAR1, FAR2, FARP2, FARS2, FARSA, FARSB, FAS, FASN, FASTK, FASTKD1, FASTKD2, FASTKD3, FASTKD4, FASTKD5, FAT1, FAU, FAUP4,
FAXDC2, FBF1, FBH1, FBL, FBLN1, FBN2, FBN3, FBP1, FBRS, FBRSL1, FBXL12, FBXL13, FBXL14, FBXL15, FBXL16, FBXL17, FBXL18, FBXL19, FBXL2, FBXL20, FBXL3, FBXL5, FBXL6, FBXL8, FBXL9P,
FBXO11, FBXO15, FBXO16, FBXO2, FBXO21, FBXO22, FBXO24, FBXO25, FBXO27, FBXO28, FBXO3, FBXO30, FBXO31, FBXO32, FBXO33, FBXO34, FBXO34-AS1, FBXO36, FBXO38, FBXO4, FBXO41, FBXO42, FBXO43, FBXO45, FBXO46,
FBXO48, FBXO5, FBXO6, FBXO7, FBXO9, FBXW11, FBXW2, FBXW4, FBXW5, FBXW7, FBXW8, FBXW9, FCER1G, FCF1, FCGR1BP, FCGR2A, FCGRT, FCHO1, FCHO2, FCHSD1, FCHSD2, FCMR, FCRLB, FCSK, FDFT1,
FDPS, FDX1, FDX2, FDXACB1, FDXR, FECH, FEM1A, FEM1B, FEN1, FER, FER1L4, FER1L6-AS1, FERMT1, FERMT2, FERMT3, FERRY3, FES, FFAR2, FGD1, FGD4, FGD5-AS1, FGD6, FGF1, FGF14-AS2, FGF14-IT1,
FGF18, FGF5, FGF9, FGFBP3, FGFR1, FGFR1OP2, FGFR4, FGFRL1, FGGY, FGL2, FGR, FH, FHAD1, FHIP1B, FHIP2A, FHIT, FHL1P1, FHL3, FHOD1, FIBP, FICD, FIG4, FIGNL1, FILIP1L, FIP1L1,
FIRRE, FIRRM, FIS1, FITM2, FIZ1, FJX1, FKBP14, FKBP15, FKBP1A, FKBP2, FKBP3, FKBP4, FKBP5, FKBP7, FKBP8, FKBP9, FKBPL, FKRP, FKTN, FKTN-AS1, FLAD1, FLCN, FLI1, FLII, FLJ13224,
FLJ30679, FLJ33534, FLJ38576, FLNA, FLNB, FLNC-AS1, FLOT1, FLOT2, FLT3, FLT3LG, FLT4, FLVCR1, FLVCR1-DT, FLVCR2, FLYWCH1, FLYWCH2, FMC1, FMC1-LUC7L2, FMN1, FMNL1, FMNL2, FMNL3, FMO4, FMO5, FMO9P,
FMR1, FMR1-AS1, FN3KRP, FNBP1, FNBP1L, FNBP4, FNDC3A, FNDC3B, FNDC7, FNIP1, FNIP2, FNTA, FNTB, FO704657.1, FOCAD, FOCAD-AS1, FOS, FOSB, FOSL1, FOSL2, FOSL2-AS1, FOXA3, FOXC1, FOXD1, FOXJ2,
FOXJ3, FOXK1, FOXK2, FOXM1, FOXN2, FOXN3, FOXN3-AS1, FOXN4, FOXO1, FOXO3, FOXO4, FOXP1, FOXP4, FOXP4-AS1, FOXRED1, FOXRED2, FPGS, FPGT, FPGT-TNNI3K, FRA10AC1, FRAS1, FRAT1, FRAT2, FRG1, FRG1-DT,
FRG1HP, FRMD3, FRMD4B, FRMD6, FRMD6-AS1, FRMD8, FRRS1, FRS2, FRS3, FRY, FRYL, FSAF1, FSCN1, FSD1L, FSD2, FSIP1, FST, FSTL3, FTCDNL1, FTH1, FTL, FTO, FTSJ1, FTSJ3, FTX,
FUBP1, FUBP3, FUCA1, FUCA2, FUNDC1, FUNDC2, FUOM, FURIN, FUS, FUT4, FUT7, FUT8, FUZ, FXN, FXR1, FXYD2, FXYD7, FYB1, FYCO1, FYN, FYRD1, FYTTD1, FZD1, FZD2, FZD3,
FZD4, FZD5, FZD6, FZD7, FZR1, G2E3, G3BP1, G3BP2, G6PC3, G6PD, GAA, GAB1, GAB2, GAB3, GABARAP, GABARAPL1, GABARAPL2, GABBR2, GABPA, GABPB1, GABPB2, GAD1, GADD45A, GADD45B, GADD45G,
GADD45GIP1, GAK, GAL, GALE, GALK1, GALK2, GALNS, GALNT1, GALNT10, GALNT11, GALNT12, GALNT14, GALNT2, GALNT4, GALNT6, GALNT7, GALNT7-DT, GALT, GAN, GANAB, GANC, GAPDH, GAPT, GAPVD1, GAR1,
GAR1-DT, GAREM1, GARIN5A, GARNL3, GARRE1, GARS1, GART, GAS1, GAS1RR, GAS2, GAS2L1, GAS5, GAS7, GATA2, GATA6, GATA6-AS1, GATAD1, GATAD2A, GATAD2B, GATB, GATC, GATD1, GATD1-DT, GATM, GBA1,
GBA1LP, GBA2, GBF1, GBGT1, GBX2, GCA, GCAT, GCC1, GCC2, GCC2-AS1, GCDH, GCFC2, GCH1, GCHFR, GCLC, GCLM, GCN1, GCNT1, GCNT2, GCNT2P1, GCSAM, GCSAML, GCSH, GDAP1, GDAP2,
GDF11, GDF15, GDF3, GDF5, GDF9, GDI1, GDI2, GDPD1, GDPD5, GDPGP1, GEM, GEMIN2, GEMIN5, GEMIN6, GEMIN7, GEMIN8, GEN1, GET1, GET3, GET4, GFER, GFI1, GFI1B, GFM1, GFM2,
GFOD1, GFOD2, GFPT1, GFUS, GGA1, GGA2, GGA3, GGACT, GGCT, GGCTP1, GGCX, GGH, GGNBP2, GGPS1, GGT1, GGT5, GGT7, GHDC, GHET1, GHITM, GHRL, GID4, GID8, GIGYF2, GIHCG,
GIMAP1, GIMAP1-GIMAP5, GIMAP2, GIMAP5, GIMAP6, GIN1, GINM1, GINS1, GINS2, GINS3, GINS4, GIPC1, GIPC2, GIRGL, GIT1, GIT2, GJA3, GK, GK5, GKAP1, GLA, GLB1, GLB1L, GLCCI1, GLCE,
GLE1, GLG1, GLI1, GLI4, GLIPR1, GLIPR1L2, GLIPR2, GLIS2-AS1, GLMN, GLMP, GLO1, GLOD4, GLP2R, GLRA3, GLRX2, GLRX3, GLRX5, GLS, GLT8D1, GLT8D2, GLTC1, GLTP, GLUD1, GLUD1P2, GLUD1P3,
GLUL, GLYATL2, GLYCTK, GLYR1, GM2A, GMCL1, GMDS, GMDS-DT, GMEB1, GMEB2, GMFB, GMFG, GMNN, GMPPA, GMPPB, GMPR, GMPR2, GMPS, GNA11, GNA12, GNA13, GNA15-DT, GNAI1, GNAI2, GNAI3,
GNAQ, GNAS, GNAZ, GNB1, GNB1-DT, GNB1L, GNB2, GNB4, GNB5, GNE, GNG10, GNG12, GNG2, GNG5, GNGT2, GNL1, GNL2, GNL3, GNL3L, GNPAT, GNPDA1, GNPDA2, GNPNAT1, GNPTG, GNRHR2,
GNS, GOLGA1, GOLGA2, GOLGA3, GOLGA4, GOLGA5, GOLGA7, GOLGA8A, GOLGA8B, GOLGB1, GOLIM4, GOLM1, GOLM2, GOLPH3, GOLPH3L, GOLT1B, GON4L, GON7, GOPC, GORAB, GORAB-AS1, GORASP1, GORASP2, GOSR1, GOSR2,
GOT1, GOT1-DT, GOT2, GPA33, GPAA1, GPALPP1, GPAM, GPANK1, GPAT3, GPAT4, GPATCH11, GPATCH2, GPATCH2L, GPATCH3, GPATCH4, GPATCH8, GPBP1, GPBP1L1, GPC1, GPC2, GPCPD1, GPD1L, GPD2, GPHN, GPHRA,
GPHRB, GPI, GPKOW, GPLD1, GPN1, GPN2, GPN3, GPNMB, GPR107, GPR108, GPR132, GPR137, GPR137B, GPR137C, GPR141, GPR146, GPR155, GPR157, GPR160, GPR180, GPR183, GPR19, GPR199P, GPR27, GPR3,
GPR34, GPR35, GPR63, GPR84, GPR85, GPRASP3, GPRC5A, GPRC5C, GPRC5D-AS1, GPRIN1, GPRIN3, GPS2, GPS2P2, GPSM2, GPSM3, GPT2, GPX1, GPX4, GPX8, GRAMD1A, GRAMD1B, GRAMD1C, GRAMD4, GRAP2, GRB10,
GRB2, GREB1, GREB1L, GRHL1, GRHL3, GRHPR, GRID2, GRIFIN, GRIK1-AS3, GRINA, GRIP1, GRIPAP1, GRK2, GRK3, GRK3-AS1, GRK4, GRK5, GRK6, GRN, GRPEL1, GRPEL2, GRSF1, GRWD1, GSAP, GSDMA,
GSDMD, GSDME, GSE1, GSEC, GSG1, GSK3A, GSK3B, GSK3B-DT, GSKIP, GSN, GSPT1, GSR, GSS, GSTA4, GSTCD, GSTK1, GSTM2, GSTM4, GSTO1, GSTO2, GSTP1, GTF2A1, GTF2A1-AS1, GTF2A2, GTF2B,
GTF2E1, GTF2E2, GTF2F1, GTF2F2, GTF2H1, GTF2H2C, GTF2H3, GTF2H4, GTF2H5, GTF2I, GTF2IP12, GTF2IP4, GTF2IRD1, GTF2IRD1P1, GTF3A, GTF3C1, GTF3C2, GTF3C2-AS2, GTF3C3, GTF3C4, GTF3C5, GTF3C6, GTPBP1, GTPBP2, GTPBP3,
GTPBP4, GTPBP6, GTPBP8, GTSE1, GTSE1-DT, GTSF1, GUCD1, GUCY1A2, GUF1, GUK1, GUSB, GUSBP1, GUSBP11, GUSBP2, GVQW3, GXYLT1, GYG1, GYPC, GYS1, GZF1, H1-10, H1-2, H1-3, H1-4, H1-5,
H1-9P, H2AC10P, H2AC11, H2AC12, H2AC13, H2AC15, H2AC16, H2AC17, H2AC20, H2AC21, H2AC25, H2AC4, H2AC6, H2AC7, H2AC8, H2AX, H2AZ1, H2AZ2, H2AZ2-DT, H2BC10, H2BC11, H2BC12, H2BC13, H2BC15, H2BC16P,
H2BC17, H2BC18, H2BC20P, H2BC21, H2BC26, H2BC3, H2BC4, H2BC5, H2BC6, H2BC7, H2BC8, H3-3A, H3-3B, H3C1, H3C10, H3C11, H3C12, H3C13, H3C4, H3C7, H3C9P, H4C1, H4C11, H4C12, H4C13,
H4C16, H4C2, H4C3, H4C4, H4C5, H4C8, H6PD, HAAO, HABP4, HACD1, HACD2, HACD3, HACE1, HACL1, HACL2, HADH, HADHA, HADHB, HAGH, HAGHL, HAGLR, HAMP, HAPSTR1, HAR1B, HARBI1,
HARS1, HARS2, HASPIN, HAT1, HAUS1, HAUS2, HAUS3, HAUS4, HAUS5, HAUS5-DT, HAUS6, HAUS7, HAUS8, HAVCR2, HAX1, HBEGF, HBP1, HBS1L, HCAR2, HCCS, HCCS-DT, HCFC1, HCFC1R1, HCFC2, HCG11,
HCG15, HCG18, HCG20, HCG25, HCG27, HCK, HCLS1, HCN3, HCP5, HCST, HDAC1, HDAC10, HDAC2, HDAC4, HDAC4-AS1, HDAC5, HDAC6, HDAC7, HDAC8, HDDC2, HDDC3, HDGF, HDGFL2, HDHD2, HDHD5,
HDHD5-AS1, HDIP1, HDLBP, HEATR1, HEATR4, HEATR5A, HEATR5A-DT, HEATR5B, HEBP1, HEBP2, HECA, HECTD1, HECTD2, HECTD3, HECTD4, HECW2, HEG1, HELB, HELLS, HELQ, HELZ, HELZ2, HEMK1, HEMK2, HENMT1,
HERC1, HERC3, HERC4, HERC5, HERC6, HERPUD1, HERPUD2, HERPUD2-AS1, HES1, HES4, HES6, HEXA, HEXA-AS1, HEXB, HEXD, HEXIM1, HEXIM2, HEY1, HFE, HGD, HGH1, HGS, HGSNAT, HHAT, HHEX,
HIBADH, HIBCH, HIC1, HIC2, HID1, HIF1A, HIF1A-AS3, HIF1AN, HIGD1A, HIGD2A, HIGD2B, HIKESHI, HILPDA, HILPDA-AS1, HINFP, HINT1, HINT2, HINT3, HIP1, HIPK1, HIPK1-AS1, HIPK2, HIPK3, HIRA, HIRIP3,
HIST1H3B, HIST1H3C, HIVEP1, HIVEP2, HIVEP3, HJURP, HJV, HK1, HK2, HK2-DT, HLA-B, HLA-C, HLA-DMA, HLA-DMB, HLA-DPA1, HLA-DRB1, HLA-E, HLA-F-AS1, HLCS, HLCS-AS1, HLF, HLX, HM13, HM13-AS1, HMBOX1,
HMBS, HMCES, HMCN2, HMG20A, HMG20B, HMGA1, HMGA2, HMGA2-AS1, HMGB1, HMGB2, HMGB3P22, HMGB3P4, HMGCL, HMGCR, HMGCS1, HMGN1, HMGN2, HMGN3, HMGN4, HMGXB3, HMGXB4, HMMR, HMOX1, HMOX2, HMSD,
HNRNPA0, HNRNPA1, HNRNPA2B1, HNRNPA3, HNRNPAB, HNRNPC, HNRNPD, HNRNPDL, HNRNPF, HNRNPH1, HNRNPH2, HNRNPH3, HNRNPK, HNRNPL, HNRNPLL, HNRNPM, HNRNPR, HNRNPU, HNRNPUL1, HNRNPUL2, HNRNPUL2-BSCL2, HOMER1, HOMER2, HOMER3, HOMEZ,
HOOK1, HOOK2, HOTAIRM1, HOXA1, HOXA10, HOXA11, HOXA11-AS, HOXA13, HOXA3, HOXA4, HOXA5, HOXA6, HOXA7, HOXA9, HOXB-AS3, HOXB3, HOXB6, HOXB7, HOXB9, HOXC-AS1, HOXC10, HOXC11, HOXC13, HOXC4, HOXC5,
HOXC6, HOXC9, HOXD11, HOXD13, HOXD3, HOXD8, HOXD9, HP1BP3, HPCAL1, HPDL, HPF1, HPGD, HPN, HPRT1, HPS1, HPS3, HPS4, HPS5, HPS6, HPSE, HPX, HRAS, HRCT1, HRH1, HROB,
HS1BP3, HS2ST1, HS3ST3B1, HS6ST1, HS6ST3, HSBP1, HSCB, HSD11B1L, HSD11B2, HSD17B1-AS1, HSD17B10, HSD17B11, HSD17B12, HSD17B14, HSD17B4, HSD17B6, HSD17B7, HSD17B7P2, HSD17B8, HSD52, HSDL1, HSDL2, HSF1, HSF2, HSF2BP,
HSF4, HSH2D, HSP90AA1, HSP90AB1, HSP90B1, HSPA13, HSPA14, HSPA1A, HSPA1B, HSPA1L, HSPA2, HSPA2-AS1, HSPA4, HSPA4L, HSPA5, HSPA5-DT, HSPA6, HSPA8, HSPA9, HSPB1, HSPB6, HSPB7, HSPB8, HSPB9, HSPBAP1,
HSPBP1, HSPD1, HSPE1, HSPE1-MOB4, HSPH1, HTATIP2, HTATSF1, HTD2, HTR5A, HTR7P1, HTRA2, HTT, HTT-AS, HUS1, HVCN1, HYAL2, HYAL3, HYCC1, HYCC2, HYI, HYI-AS1, HYLS1, HYMAI, HYOU1, HYPK,
IARS1, IARS2, IBA57, IBA57-DT, IBTK, ICA1, ICA1L, ICAM1, ICAM2, ICAM3, ICAM4-AS1, ICAM5, ICE1, ICE2, ICMT, ICMT-DT, ID1, ID2, ID2-AS1, ID3, IDE, IDH1, IDH1-AS1, IDH2, IDH3A,
IDH3B, IDH3G, IDI1, IDNK, IDS, IDUA, IER2, IER3, IER3IP1, IER5, IER5L, IFFO2, IFI16, IFI27, IFI27L1, IFI27L2, IFI30, IFI35, IFI6, IFIH1, IFIT2, IFIT3, IFIT5, IFITM2, IFNAR1,
IFNAR2, IFNGR1, IFNGR2, IFRD1, IFRD2, IFT122, IFT140, IFT172, IFT20, IFT22, IFT25, IFT27, IFT38, IFT43, IFT52, IFT54, IFT56, IFT57, IFT70A, IFT70B, IFT74, IFT74-AS1, IFT80, IFT81, IFT88,
IFTAP, IGBP1, IGDCC4, IGF1R, IGF2BP1, IGF2BP3, IGF2R, IGFBP4, IGFBP6, IGFBP7, IGFL4, IGFLR1, IGFN1, IGHMBP2, IGHV3-57, IGKC, IGLL1, IGLV1-47, IGLV3-19, IGSF22, IGSF3, IGSF6, IGSF8, IK, IKBIP,
IKBKB, IKBKB-DT, IKBKE, IKBKG, IKZF1, IKZF2, IKZF4, IKZF5, IL10, IL10RA, IL10RB, IL12A, IL12A-AS1, IL16, IL17D, IL17RA, IL17RE, IL18, IL18BP, IL18R1, IL1B, IL1R1, IL1RAP, IL1RN, IL21R,
IL21R-AS1, IL23A, IL2RG, IL33R, IL3RA, IL4I1, IL4R, IL5, IL5RA, IL6, IL6R, IL6R-AS1, IL6ST, IL6ST-DT, ILDR2, ILF2, ILF3, ILF3-DT, ILK, ILKAP, ILRUN, ILRUN-AS1, IMMP1L, IMMP2L, IMMT,
IMP3, IMP4, IMPA1, IMPA2, IMPACT, IMPDH1, IMPDH2, INAFM1, INAVA, INCA1, INCENP, INF2, ING1, ING2, ING2-DT, ING3, ING4, ING5, INHA, INHBA, INIP, INKA1, INKA2, INKA2-AS1, INO80,
INO80B, INO80B-WBP1, INO80C, INO80D, INO80E, INPP4A, INPP4B, INPP5A, INPP5B, INPP5D, INPP5E, INPP5F, INPP5J, INPP5K, INPPL1, INSIG1, INSIG1-DT, INSIG2, INSL4, INSR, INTS1, INTS10, INTS11, INTS12, INTS13,
INTS14, INTS15, INTS2, INTS3, INTS4, INTS5, INTS6, INTS6-AS1, INTS6L, INTS6L-AS1, INTS6P1, INTS7, INTS9, INTU, INVS, IP6K1, IP6K2, IPMK, IPO11, IPO13, IPO4, IPO5, IPO7, IPO8, IPO9,
IPO9-AS1, IPPK, IQCB1, IQCC, IQCE, IQCH, IQCH-AS1, IQCK, IQCK-AS1, IQGAP1, IQGAP2, IQGAP3, IQSEC1, IQUB, IRAG1-AS1, IRAG2, IRAK1, IRAK1BP1, IRAK3, IRAK4, IREB2, IRF1, IRF2, IRF2-DT, IRF2BP1,
IRF2BP2, IRF2BPL, IRF3, IRF5, IRF7, IRF9, IRGQ, IRS1, IRS2, IRX5, ISCA1, ISCA2, ISCU, ISG15, ISG20, ISG20L2, ISL2, ISLR2, ISOC1, ISOC2, IST1, ISY1, ISY1-RAB43, ITCH, ITFG1,
ITFG2-AS1, ITGA2, ITGA2B, ITGA4, ITGA5, ITGA6, ITGA7, ITGA9-AS1, ITGAE, ITGAL, ITGAM, ITGAV, ITGAX, ITGB1, ITGB1-DT, ITGB1BP1, ITGB2, ITGB2-AS1, ITGB3, ITGB3BP, ITGB4, ITGB5, ITGB8, ITIH1, ITK,
ITM2A, ITM2B, ITM2C, ITPA, ITPK1, ITPKA, ITPKB, ITPKB-IT1, ITPKC, ITPR1, ITPR1-DT, ITPR2, ITPR3, ITPRID2, ITPRIP, ITPRIPL2, ITSN1, ITSN2, IVD, IVNS1ABP, IWS1, IYD, IZUMO1, IZUMO4, JADE1,
JADE2, JADE3, JAG1, JAG2, JAGN1, JAK1, JAK2, JAML, JARID2, JARID2-AS1, JDP2, JKAMP, JMJD1C, JMJD4, JMJD6, JMJD7, JMJD7-PLA2G4B, JMJD8, JMY, JOSD1, JOSD2, JPH1, JPT1, JPX, JRK,
JRKL, JSRP1, JTB, JTB-DT, JUN, JUNB, JUND, JUP, KANK1, KANK2, KANSL1, KANSL1-AS1, KANSL1L, KANSL2, KANSL3, KARS1, KAT14, KAT2A, KAT2B, KAT5, KAT6A, KAT6B, KAT7, KAT8, KATNA1,
KATNAL2, KATNB1, KATNBL1, KATNIP, KAZALD1, KAZALD1-DT, KBTBD11, KBTBD11-OT1, KBTBD2, KBTBD3, KBTBD4, KBTBD6, KBTBD6-DT, KBTBD7, KBTBD8, KCMF1, KCNAB2, KCNC4, KCNC4-DT, KCNE1, KCNG3, KCNH3, KCNH4, KCNIP2, KCNIP2-AS1,
KCNJ11, KCNJ2, KCNJ4, KCNJ5-AS1, KCNK1, KCNK5, KCNMB4, KCNN2, KCNN4, KCNQ1OT1, KCNQ2, KCNQ4, KCTD1, KCTD10, KCTD12, KCTD13, KCTD15, KCTD16, KCTD17, KCTD18, KCTD2, KCTD20, KCTD21, KCTD21-AS1, KCTD3,
KCTD5, KCTD6, KCTD7, KCTD9, KDELR1, KDELR2, KDELR3, KDM1A, KDM1B, KDM2A, KDM2B, KDM3A, KDM3B, KDM4A, KDM4B, KDM4C, KDM4D, KDM5A, KDM5B, KDM5C, KDM6A, KDM6B, KDM7A, KDM7A-DT, KDM8,
KDSR, KDSR-DT, KEAP1, KGD4, KHDC1, KHDC1-AS1, KHDC4, KHDRBS1, KHK, KHNYN, KHSRP, KIAA0040, KIAA0232, KIAA0319, KIAA0319L, KIAA0513, KIAA0586, KIAA0753, KIAA0825, KIAA0930, KIAA1143, KIAA1191, KIAA1328, KIAA1586, KIAA1671,
KIAA1958, KIAA2013, KICS2, KIDINS220, KIF11, KIF13A, KIF13B, KIF14, KIF15, KIF16B, KIF18A, KIF1B, KIF1C, KIF20A, KIF21A, KIF21B, KIF22, KIF23, KIF23-AS1, KIF26B, KIF27, KIF2A, KIF2C, KIF3A, KIF3B,
KIF3C, KIF4A, KIF5B, KIF9, KIFAP3, KIFBP, KIFC1, KIFC2, KIFC3, KIN, KIRREL1, KITLG, KIZ, KLC1, KLC2, KLC4, KLF10, KLF11, KLF13, KLF15, KLF16, KLF2, KLF2-DT, KLF3, KLF4,
KLF5, KLF6, KLF7, KLHDC1, KLHDC10, KLHDC2, KLHDC3, KLHDC4, KLHDC9, KLHL11, KLHL12, KLHL17, KLHL18, KLHL2, KLHL20, KLHL21, KLHL22, KLHL24, KLHL25, KLHL26, KLHL27, KLHL28, KLHL32, KLHL35, KLHL36,
KLHL42, KLHL5, KLHL6, KLHL7, KLHL8, KLHL9, KLKP1, KLLN, KLRG1, KLRK1, KMO, KMT2A, KMT2B, KMT2C, KMT2D, KMT2E, KMT5A, KMT5B, KMT5C, KNL1, KNOP1, KNSTRN, KNTC1, KPNA1, KPNA2,
KPNA3, KPNA4, KPNA5, KPNA6, KPNA7, KPNB1, KPNB1-DT, KPTN, KRABD4, KRABD5, KRAS, KRCC1, KREMEN2, KRI1, KRIT1, KRR1, KRT10, KRT10-AS1, KRT18, KRT5, KRT7, KRT8, KRT80, KRTAP4-2, KRTAP4-4,
KRTAP4-6, KRTAP5-14P, KRTCAP2, KTI12, KTN1, KTN1-AS1, KXD1, KYAT1, KYAT3, KYNU, L2HGDH, L3HYPDH, L3MBTL2, L3MBTL3, LACC1, LACTB, LACTB2, LACTB2-AS1, LAGE3, LAIR1, LAMB1, LAMB2, LAMC1, LAMP1, LAMTOR1,
LAMTOR2, LAMTOR3, LAMTOR4, LAMTOR5, LAMTOR5-AS1, LANCL1, LANCL2, LAP3, LAPTM4A, LAPTM4B, LAPTM5, LARGE-AS1, LARP1, LARP1B, LARP4, LARP4B, LARP7, LARS1, LARS2, LAS1L, LASP1, LAT, LAT2, LATS1, LATS2,
LBH, LBHD1, LBR, LCA5, LCA5L, LCDR, LCK, LCLAT1, LCMT1, LCMT2, LCN15, LCN2, LCOR, LCORL, LCP1, LCP2, LCT-AS1, LDAF1, LDAH, LDB1, LDC1P, LDHA, LDHAL6A, LDHB, LDHBP1,
LDHD, LDLR, LDLRAD3, LDLRAD4, LDLRAP1, LEF1, LEF1-AS1, LEFTY2, LEFTY3P, LEKR1, LEMD1, LEMD2, LEMD3, LENG1, LENG8, LENG8-AS1, LENG9, LEO1, LEPR, LEPROT, LEPROTL1, LERFS, LETM1, LETM2, LETMD1,
LFNG, LGALS1, LGALS12, LGALS2, LGALS3BP, LGALS8, LGALS8-AS1, LGALSL, LGI1, LGI4, LGR4, LHB, LHFPL2, LHFPL5, LHPP, LHX1, LHX4, LHX6, LIAS, LIAT1, LIFR, LIG1, LIG3, LIG4, LILRA1,
LILRA2, LILRA5, LILRB2, LILRB4, LIMA1, LIMCH1, LIMD1, LIMD2, LIME1, LIMK1, LIMK2, LIMS1, LIN28B, LIN37, LIN52, LIN54, LIN7A, LIN7B, LIN7C, LIN9, LINC-PINT, LINC00052, LINC00102, LINC00240, LINC00327,
LINC00339, LINC00347, LINC00358, LINC00426, LINC00466, LINC00467, LINC00471, LINC00473, LINC00484, LINC00506, LINC00528, LINC00539, LINC00629, LINC00635, LINC00652, LINC00654, LINC00662, LINC00667, LINC00680, LINC00847, LINC00853, LINC00857, LINC00863, LINC00869, LINC00877,
LINC00881, LINC00886, LINC00896, LINC00910, LINC00921, LINC00926, LINC00928, LINC00933, LINC00934, LINC00937, LINC00941, LINC00964, LINC00968, LINC01010, LINC01011, LINC01012, LINC01089, LINC01108, LINC01116, LINC01117, LINC01126, LINC01128, LINC01132, LINC01134, LINC01144,
LINC01145, LINC01164, LINC01169, LINC01192, LINC01215, LINC01234, LINC01257, LINC01260, LINC01271, LINC01275, LINC01278, LINC01303, LINC01315, LINC01353, LINC01359, LINC01366, LINC01409, LINC01410, LINC01429, LINC01431, LINC01460, LINC01465, LINC01485, LINC01506, LINC01526,
LINC01537, LINC01547, LINC01562, LINC01569, LINC01572, LINC01585, LINC01600, LINC01607, LINC01623, LINC01629, LINC01635, LINC01639, LINC01664, LINC01686, LINC01703, LINC01730, LINC01742, LINC01775, LINC01778, LINC01779, LINC01780, LINC01800, LINC01806, LINC01825, LINC01844,
LINC01888, LINC01943, LINC01960, LINC01962, LINC01970, LINC01972, LINC02014, LINC02018, LINC02028, LINC02090, LINC02139, LINC02159, LINC02166, LINC02169, LINC02213, LINC02217, LINC02218, LINC02223, LINC02236, LINC02257, LINC02259, LINC02270, LINC02274, LINC02288, LINC02328,
LINC02356, LINC02361, LINC02366, LINC02367, LINC02392, LINC02404, LINC02453, LINC02482, LINC02518, LINC02569, LINC02572, LINC02582, LINC02593, LINC02608, LINC02609, LINC02614, LINC02615, LINC02642, LINC02643, LINC02684, LINC02709, LINC02722, LINC02724, LINC02733, LINC02739,
LINC02762, LINC02777, LINC02817, LINC02846, LINC02851, LINC02863, LINC02870, LINC02872, LINC02901, LINC02945, LINC02953, LINC02980, LINC02981, LINC02983, LINC02985, LINC02987, LINC03002, LINC03009, LINC03011, LINC03014, LINC03015, LINC03033, LINC03040, LINC03065, LINC03100,
LINC03140, LINC03143, LINC03146, LINC03189, LINS1, LIPA, LIPT1, LIPT2, LIPT2-AS1, LITAF, LITATS1, LIX1L, LIX1L-AS1, LL22NC01-81G9.3, LLGL2, LLPH, LLPH-DT, LMAN1, LMAN1L, LMAN2, LMAN2L, LMBR1, LMBR1L, LMBRD1, LMBRD2,
LMF1, LMF2, LMLN, LMNA, LMNB1, LMNB1-DT, LMNTD2, LMO1, LMO2, LMO4, LMO7, LMO7-AS1, LMTK1, LMTK2, LNC-LBCS, LNCATV, LNCMB1, LNCOC1, LNP1, LNPEP, LNPK, LNX1, LNX2, LOC100128059, LOC100129844,
LOC100130357, LOC100130612, LOC100131041, LOC100131496, LOC100287808, LOC100288416, LOC100288637, LOC100289230, LOC100419046, LOC100419318, LOC100420211, LOC100421173, LOC100422399, LOC100505942, LOC100506235, LOC100507053, LOC100507250, LOC100652758, LOC100996437, LOC101926907, LOC101927018, LOC101927344, LOC101927450, LOC101927572, LOC101927609,
LOC101927687, LOC101927702, LOC101927993, LOC101928053, LOC101928450, LOC101928855, LOC101929270, LOC101929408, LOC101929566, LOC101929609, LOC101929657, LOC101929698, LOC102723324, LOC102723701, LOC102724023, LOC102724159, LOC102724594, LOC102724877, LOC105274304, LOC105369147, LOC105369167, LOC105369728, LOC105369885, LOC105369908, LOC105370047,
LOC105370103, LOC105370532, LOC105370777, LOC105370792, LOC105370906, LOC105370947, LOC105371062, LOC105371083, LOC105371240, LOC105371279, LOC105371430, LOC105371773, LOC105372165, LOC105372295, LOC105372430, LOC105372480, LOC105372705, LOC105373223, LOC105373496, LOC105374796, LOC105375903, LOC105375924, LOC105376060, LOC105376805, LOC105376892,
LOC105376944, LOC105377134, LOC105377203, LOC105378482, LOC107984643, LOC107984948, LOC107985020, LOC107985532, LOC107985688, LOC107986277, LOC115308161, LOC122526780, LOC124900193, LOC124900217, LOC124900242, LOC124900246, LOC124900275, LOC124900339, LOC124900369, LOC124900372, LOC124900375, LOC124900414, LOC124900430, LOC124900471, LOC124900476,
LOC124901355, LOC124901405, LOC124901449, LOC124902108, LOC124902280, LOC124902453, LOC124902629, LOC124902769, LOC124902888, LOC124902923, LOC124903031, LOC124903398, LOC124903629, LOC124903670, LOC124903852, LOC124904048, LOC124904137, LOC124904154, LOC124904411, LOC124904522, LOC124904544, LOC124904613, LOC124904631, LOC124904642, LOC124904686,
LOC124904695, LOC124904795, LOC124904890, LOC124904917, LOC124905013, LOC124905119, LOC124905134, LOC124905170, LOC124906209, LOC124906379, LOC124906712, LOC124907725, LOC124909376, LOC127814295, LOC388282, LOC613206, LOC645967, LOC730098, LOC730668, LOC93429, LOH12CR2, LONP1, LONP2, LONRF1, LONRF3,
LOX, LOXL2-AS1, LOXL3, LPAR6, LPCAT1, LPCAT2, LPCAT3, LPCAT4, LPGAT1, LPGAT1-AS1, LPIN1, LPIN2, LPP, LPP-AS2, LPXN, LRATD2, LRBA, LRCH1, LRCH3, LRCH4, LRFN4, LRFN5, LRIF1, LRIG1, LRIG2,
LRIG2-DT, LRIG3, LRIG3-DT, LRMDA, LRP1-AS, LRP10, LRP11, LRP12, LRP2BP, LRP3, LRP4-AS1, LRP5L, LRP6, LRP8, LRPAP1, LRPPRC, LRR1, LRRC1, LRRC10B, LRRC14, LRRC20, LRRC23, LRRC25, LRRC27, LRRC28,
LRRC32, LRRC34, LRRC37A3, LRRC37A5P, LRRC37B, LRRC40, LRRC41, LRRC42, LRRC45, LRRC46, LRRC47, LRRC49, LRRC51, LRRC56, LRRC57, LRRC58, LRRC59, LRRC63, LRRC74B, LRRC8A, LRRC8B, LRRC8C, LRRC8C-DT, LRRC8D, LRRCC1,
LRRFIP1, LRRFIP2, LRRIQ3, LRRK1, LRRK2, LRRTM3, LRSAM1, LRTM2, LRWD1, LSG1, LSM1, LSM10, LSM11, LSM12, LSM14A, LSM14B, LSM2, LSM4, LSM5, LSM6, LSM7, LSM8, LSP1, LSS, LST1,
LTA4H, LTAP1, LTB4R, LTBP1, LTBP3, LTBP4, LTBR, LTC4S, LTN1, LTO1, LTV1, LUADT1, LUC7L, LUC7L2, LUC7L3, LUCAT1, LURAP1L-AS1, LUZP1, LY6G5C, LY6K, LY75, LY75-CD302, LY96, LYAR, LYL1,
LYN, LYPD3, LYPLA1, LYPLA2, LYPLAL1, LYPLAL1-DT, LYRM1, LYRM2, LYRM4, LYRM7, LYRM9, LYSET, LYSMD1, LYSMD3, LYSMD4, LYST, LYZ, LZIC, LZTFL1, LZTR1, LZTS2, LZTS3, M1AP, M6PR, MACC1,
MACF1, MACIR, MACO1, MACROD1, MACROD2, MACROH2A1, MAD1L1, MAD2L1, MAD2L1BP, MAD2L2, MADCAM1, MADD, MAEA, MAEL, MAF, MAF1, MAFB, MAFF, MAFG, MAFK, MAG, MAGEA12, MAGEB2, MAGED2, MAGEF1,
MAGI1, MAGI2-AS3, MAGI3, MAGIX, MAGOH, MAGOH-DT, MAGOHB, MAGT1, MAIP1, MAK, MAK16, MALAT1, MALSU1, MALT1, MALT1-AS1, MAML1, MAML2, MAML3, MAMLD1, MAN1A2, MAN1B1, MAN1B1-DT, MAN1C1, MAN2A2, MAN2B1,
MAN2B2, MAN2C1, MANBA, MANBAL, MANEA, MANEA-DT, MANEAL, MANF, MAP1A, MAP1LC3B, MAP1LC3B2, MAP1S, MAP2K1, MAP2K2, MAP2K3, MAP2K4, MAP2K4P1, MAP2K5, MAP2K5-DT, MAP2K6, MAP2K7, MAP3K1, MAP3K10, MAP3K11, MAP3K12,
MAP3K13, MAP3K14, MAP3K15, MAP3K2, MAP3K2-DT, MAP3K20, MAP3K21, MAP3K3, MAP3K4, MAP3K4-AS1, MAP3K5, MAP3K6, MAP3K7, MAP3K7CL, MAP3K8, MAP3K9, MAP3K9-DT, MAP4, MAP4K1, MAP4K2, MAP4K3, MAP4K3-DT, MAP4K4, MAP4K5, MAP6D1,
MAP7-AS1, MAP7D1, MAP7D3, MAP9, MAPDA, MAPK1, MAPK10, MAPK12, MAPK13, MAPK14, MAPK1IP1L, MAPK3, MAPK6, MAPK6-DT, MAPK7, MAPK8, MAPK8IP1, MAPK8IP3, MAPK9, MAPK9-DT, MAPKAP1, MAPKAPK2, MAPKAPK3, MAPKAPK5, MAPKAPK5-AS1,
MAPKBP1, MAPRE1, MAPRE2, MAPRE3, MAPT, MARCHF10, MARCHF2, MARCHF3, MARCHF5, MARCHF6, MARCHF6-DT, MARCHF7, MARCHF8, MARCKS, MARCKSL1, MARF1, MARK1, MARK2, MARK3, MARK4, MARS1, MARS2, MARVELD1, MAST1, MAST2,
MAST3, MAST4, MASTL, MAT2A, MAT2B, MATCAP1, MATCAP2, MATK, MATN1, MATN1-AS1, MATR3, MAU2, MAVS, MAX, MAZ, MBD1, MBD2, MBD3, MBD3L1, MBD4, MBD5, MBD6, MBIP, MBLAC1, MBLAC2,
MBNL1, MBNL1-AS1, MBNL3, MBOAT1, MBOAT2, MBOAT7, MBP, MBTD1, MBTPS1, MC5R, MCAT, MCC, MCCC1, MCCC2, MCEE, MCEMP1, MCF2L2, MCFD2, MCIDAS, MCL1, MCM2, MCM3, MCM3AP, MCM3AP-AS1, MCM4,
MCM5, MCM6, MCM7, MCM8, MCM8-AS1, MCM9, MCMBP, MCOLN1, MCPH1, MCPH1-DT, MCRIP1, MCRIP2, MCRS1, MCTP1, MCTP2, MCTS1, MCTS2, MCU, MCUB, MCUR1, MDC1, MDFIC, MDH1, MDH1B, MDH2,
MDK, MDM2, MDM4, MDN1, MDP1, ME1, ME2, MEA1, MEAF6, MEAK7, MECP2, MECR, MED1, MED10, MED11, MED12, MED12L, MED13, MED13L, MED14, MED15, MED16, MED17, MED18, MED19,
MED20, MED21, MED22, MED23, MED24, MED25, MED26, MED27, MED28, MED28-DT, MED29, MED30, MED31, MED4, MED6, MED7, MED8, MED9, MEF2A, MEF2C, MEF2C-AS1, MEF2D, MEFV, MEGF6, MEGF8,
MEGF9, MEI1, MEIG1, MEIS1, MEIS2, MELK, MELTF, MELTF-AS1, MEMO1, MEMO1P4, MEN1, MEPCE, MESD, METAP1, METAP1D, METAP2, Metazoa_SRP, METRNL, METTL1, METTL13, METTL14, METTL14-DT, METTL15, METTL16, METTL17,
METTL18, METTL21A, METTL22, METTL23, METTL25, METTL25B, METTL26, METTL27, METTL2A, METTL2B, METTL3, METTL4, METTL5, METTL6, METTL8, METTL9, MEX3B, MEX3C, MEX3D, MFAP1, MFAP3, MFAP4, MFF, MFF-DT, MFHAS1,
MFN1, MFN2, MFNG, MFSD1, MFSD11, MFSD12, MFSD2A, MFSD6, MFSD8, MGA, MGAM2, MGAT1, MGAT2, MGAT4A, MGAT4B, MGAT5, MGLL, MGME1, MGP, MGRN1, MGST1, MGST2, MGST3, MHENCR, MIA2,
MIA2-AS1, MIA3, MIAT, MIATNB, MIB1, MIB2, MICA, MICAL1, MICAL2, MICAL3, MICALL1, MICB, MICOS10, MICOS10-DT, MICOS13, MICU1, MICU2, MID1IP1, MIDEAS, MIDEAS-AS1, MIDN, MIEF1, MIEF2, MIEN1, MIER1
